cell morphogenesis (GO:0000902)
Saccharomyces cerevisiae, YeastEnrichr library GO Biological Process 2018

Set type: genes annotated to a Gene Ontology biological process

Genes (12):
- KIC1 (putative serine/threonine protein kinase KIC1)
- SRV2 (adenylate cyclase-binding protein)
- RNY1 (ribonuclease T2)
- YCK1 (serine/threonine protein kinase YCK1)
- TAO3 (Tao3p)
- ELM1 (serine/threonine protein kinase ELM1)
- DOP1 (Dop1p)
- RHO5 (Rho family GTPase RHO5)
- AFR1 (Afr1p)
- YCK2 (serine/threonine protein kinase YCK2)
- CAP2 (F-actin-capping protein subunit beta)
- MID2 (Mid2p)
